# Regulation of HSF1-mediated heat shock response

Organism: Homo sapiens
Source: miEAA, miRPathDB Reactome mature

microRNAs (37):
- hsa-miR-668-3p
- hsa-miR-652-3p
- hsa-miR-550a-3p
- hsa-miR-6822-5p
- hsa-miR-18a-3p
- hsa-miR-615-3p
- hsa-miR-5003-5p
- hsa-miR-200c-3p
- hsa-miR-92a-3p
- hsa-miR-34a-5p
- hsa-miR-4643
- hsa-miR-9-3p
- hsa-miR-6508-5p
- hsa-miR-5692b
- hsa-miR-423-3p
- hsa-miR-15b-5p
- hsa-miR-5692c
- hsa-miR-376a-2-5p
- hsa-miR-6750-5p
- hsa-miR-374b-5p
- hsa-miR-584-5p
- hsa-miR-26a-5p
- hsa-miR-182-5p
- hsa-miR-33a-3p
- hsa-miR-4312
- hsa-miR-8067
- hsa-miR-30a-3p
- hsa-miR-34a-3p
- hsa-miR-6853-5p
- hsa-miR-16-5p
- hsa-miR-138-5p
- hsa-miR-133a-5p
- hsa-miR-5581-3p
- hsa-miR-4274
- hsa-miR-369-3p
- hsa-miR-149-5p
- hsa-miR-133b
